localization within membrane
Rattus norvegicus, Gene Ontology annotations

Any process in which a substance or cellular entity, such as a protein complex or organelle, is transported to, and/or maintained in, a specific location within a membrane.

Identifier: GO:0051668
Synonyms: establishment and maintenance of localization in membrane; establishment and maintenance of position in membrane; localisation within membrane; localization to membrane
Parent terms: is a cellular localization
Child terms with annotated genes: lipoprotein localization to membrane (1); nuclear pore localization (6); membrane raft localization (5); protein localization to membrane (372); establishment of protein localization to membrane (213); vesicle-mediated transport to the plasma membrane (159); receptor diffusion trapping (9); ganglioside GM1 transport to membrane (1)
Aspect: biological process
Further genes annotated only to more specific terms: 585
Evidence codes: IDA direct assay; IEA electronic annotation; ISO sequence orthology

Genes annotated directly (4):
- Rac1 (Rac family small GTPase 1): involved in, ISO
- Rab13 (RAB13, member RAS oncogene family): involved in, IEA
- Cdh13 (cadherin 13): involved in, ISO
- Cnih2 (cornichon family AMPA receptor auxiliary protein 2): acts upstream of or within, IDA PMID:19265014
